Organism: Homo sapiens
Source: Harmonizome dataset Reactome Pathways 2014
Set type: pathway

Genes (172):
AHCTF1 ANAPC1 ANAPC10 ANAPC11 ANAPC2 ANAPC4 ANAPC5 ANAPC7 ANKLE2 AURKB B9D2 BANF1 BIRC5 BUB1 BUB1B BUB3 CDC16 CDC20 CDC23 CDC26 CDC27 CDCA5 CDCA8 CENPA CENPC
CENPE CENPF CENPH CENPI CENPK CENPL CENPM CENPN CENPO CENPP CENPQ CENPS CENPT CENPU CKAP5 CLASP1 CLASP2 CLIP1 DSN1 EMD ERCC6L ESPL1 HDAC8 INCENP ITGB3BP
KIF18A KIF2A KIF2B KIF2C KNL1 KNTC1 LEMD2 LEMD3 LMNA LMNB1 MAD1L1 MAD2L1 MAPRE1 MIS12 NDC80 NDE1 NDEL1 NSL1 NUDC NUF2 NUP107 NUP133 NUP160 NUP37 NUP43
NUP85 NUP98 PAFAH1B1 PDS5A PDS5B PLK1 PMF1 PPP1CC PPP2CA PPP2CB PPP2R1A PPP2R1B PPP2R2A PPP2R5A PPP2R5B PPP2R5C PPP2R5D PPP2R5E PSMA1 PSMA2 PSMA3 PSMA4 PSMA5 PSMA6 PSMA7
PSMA8 PSMB1 PSMB10 PSMB11 PSMB2 PSMB3 PSMB4 PSMB5 PSMB6 PSMB7 PSMB8 PSMB9 PSMC1 PSMC2 PSMC3 PSMC4 PSMC5 PSMC6 PSMD1 PSMD10 PSMD11 PSMD12 PSMD13 PSMD14 PSMD2
PSMD3 PSMD4 PSMD5 PSMD6 PSMD7 PSMD8 PSMD9 PSME1 PSME2 PSME3 PSME4 PSMF1 PTTG1 RAD21 RANBP2 RANGAP1 RCC2 RPS27 RPS27A SEC13 SEH1L SGO1 SGO2 SKA1 SKA2
SMC1A SMC3 SPC24 SPC25 SPDL1 STAG1 STAG2 TAOK1 TMPO UBA52 UBB UBC UBE2C UBE2D1 UBE2E1 VRK1 VRK2 WAPL XPO1 ZW10 ZWILCH ZWINT

Gene list: Mitotic Anaphase
The cell cycle phase during which chromosomes separate and migrate towards the poles of the spindle the as part of a mitotic cell cycle. (Gene Ontology, GO_0000090)
Link: http://www.reactome.org/PathwayBrowser/#/R-HSA-68882
